# postsynaptic density, intracellular component

Organism: Rattus norvegicus
Source: Gene Ontology annotations
Aspect: cellular component
Evidence codes: IBA biological aspect of ancestor; IDA direct assay; IEA electronic annotation; IEP expression pattern; IMP mutant phenotype; ISO sequence orthology

A network of proteins adjacent to the postsynaptic membrane forming an electron dense disc. Its major components include neurotransmitter receptors and the proteins that spatially and functionally organize neurotransmitter receptors in the adjacent membrane, such as anchoring and scaffolding molecules, signaling enzymes and cytoskeletal components.

Genes annotated directly (46):
- Abr (ABR activator of RhoGEF and GTPase): is active in, IDA (part of glutamatergic synapse; part of hippocampal formation) PMID:20962234 | located in, IEA
- Actn2 (actinin alpha 2): is active in, IDA (part of glutamatergic synapse; part of hippocampal formation) PMID:9454847; IEP (part of glutamatergic synapse; part of hippocampal formation) PMID:9454847
- Akap5 (A-kinase anchoring protein 5): is active in, IDA (part of glutamatergic synapse; part of hippocampal formation) PMID:10939335; IEP (part of glutamatergic synapse; part of hippocampal formation) PMID:10939335; IMP (part of glutamatergic synapse; part of hippocampal formation) PMID:10939335
- Anks1b (ankyrin repeat and sterile alpha motif domain containing 1B): is active in, IDA (part of glutamatergic synapse; part of forebrain) PMID:20575057
- Arhgef2 (Rho/Rac guanine nucleotide exchange factor 2): is active in, IDA (part of glutamatergic synapse; part of cerebral cortex) PMID:19208802; IDA (part of glutamatergic synapse; part of hippocampal formation) PMID:19208802; IEP (part of glutamatergic synapse; part of cerebral cortex) PMID:19208802; IEP (part of glutamatergic synapse; part of hippocampal formation) PMID:19208802; 2 more
- Baiap2 (BAR/IMD domain containing adaptor protein 2): is active in, IDA (part of glutamatergic synapse; part of hippocampal formation) PMID:15673667; IEP (part of glutamatergic synapse; part of hippocampal formation) PMID:15673667
- Bcr (BCR activator of RhoGEF and GTPase): is active in, IDA (part of glutamatergic synapse; part of hippocampal formation) PMID:20962234; IEP (part of glutamatergic synapse; part of hippocampal formation) PMID:20962234 | located in, IEA
- Cabp1 (calcium binding protein 1): is active in, IDA (part of glutamatergic synapse; part of cerebral cortex) PMID:11906216
- Cask (calcium/calmodulin dependent serine protein kinase): is active in, IDA (part of hippocampal formation) PMID:24753440
- Cdkl5 (cyclin-dependent kinase-like 5): is active in, IDA (part of glutamatergic synapse; part of cerebral cortex) PMID:23671101
- Cfl1 (cofilin 1): is active in, IEA; ISO
- Cit (citron rho-interacting serine/threonine kinase): located in, IDA PMID:9870942
- Cript (CXXC repeat containing interactor of PDZ3 domain): is active in, IDA (part of glutamatergic synapse; part of hippocampal formation) PMID:11160391
- Ctnnd1 (catenin delta 1): is active in, IDA (part of Schaffer collateral - CA1 synapse) PMID:12727444; IDA (part of hippocampal mossy fiber to CA3 synapse) PMID:12727444; IDA (part of glutamatergic synapse; part of cerebellum) PMID:12727444; IDA (part of glutamatergic synapse; part of hippocampal formation) PMID:12727444
- Dlg1 (discs large MAGUK scaffold protein 1): is active in, IDA (part of glutamatergic synapse; part of cerebral cortex) PMID:11029631
- Dlg3 (discs large MAGUK scaffold protein 3): is active in, IDA (part of glutamatergic synapse; part of hippocampal formation) PMID:20357126
- Dlgap1 (DLG associated protein 1): is active in, IDA (part of glutamatergic synapse; part of hippocampal formation) PMID:25775468
- Dnm2 (dynamin 2): is active in, IDA (part of glutamatergic synapse; part of hippocampal formation) PMID:11583995; IEP (part of glutamatergic synapse; part of hippocampal formation) PMID:11583995; IMP (part of glutamatergic synapse; part of hippocampal formation) PMID:11583995
- Exoc4 (exocyst complex component 4): is active in, IDA (part of Schaffer collateral - CA1 synapse) PMID:12738960
- Fam81a (family with sequence similarity 81, member A): is active in, IDA (part of glutamatergic synapse; part of hippocampal formation) PMID:30735723; IDA (part of cerebral cortex) PMID:30735723
- Fyn (FYN proto-oncogene, Src family tyrosine kinase): is active in, IDA (part of glutamatergic synapse; part of brain) PMID:27457929; IEP (part of glutamatergic synapse; part of brain) PMID:27457929
- Gapdh (glyceraldehyde-3-phosphate dehydrogenase): is active in, IDA (part of glutamatergic synapse; part of neocortex) PMID:9371836
- Gria1 (glutamate ionotropic receptor AMPA type subunit 1): located in, IDA PMID:26088419
- Grin2a (glutamate ionotropic receptor NMDA type subunit 2A): located in, IDA PMID:26088419
- Grin2b (glutamate ionotropic receptor NMDA type subunit 2B): located in, IDA PMID:26088419
- Grip2 (glutamate receptor interacting protein 2): is active in, IDA (part of glutamatergic synapse; part of neocortex) PMID:9768844; IDA (part of glutamatergic synapse; part of hippocampal formation) PMID:9768844; IEP (part of glutamatergic synapse; part of neocortex) PMID:9768844; IEP (part of glutamatergic synapse; part of hippocampal formation) PMID:9768844
- Ina (internexin neuronal intermediate filament protein, alpha): is active in, IDA (part of glutamatergic synapse; part of brain) PMID:9310396; IDA (part of glutamatergic synapse; part of cerebral cortex) PMID:9310396; IEP (part of glutamatergic synapse; part of brain) PMID:9310396; IEP (part of glutamatergic synapse; part of cerebral cortex) PMID:9310396
- Lin7b (lin-7 cell polarity scaffold B): is active in, IDA (part of hippocampal formation) PMID:24753440
- Mmp9 (matrix metallopeptidase 9): is active in, IDA (part of glutamatergic synapse; part of hippocampal formation) PMID:18332222
- Nos1 (nitric oxide synthase 1): is active in, IDA (part of glutamatergic synapse; part of hippocampal formation) PMID:12388603
- Nr3c1 (nuclear receptor subfamily 3, group C, member 1): is active in, IDA (part of glutamatergic synapse; part of amygdala) PMID:21179518
- Nr3c2 (nuclear receptor subfamily 3, group C, member 2): is active in, IDA (part of glutamatergic synapse; part of amygdala) PMID:21179518
- Prr7 (proline rich 7 (synaptic)): is active in, IDA (part of glutamatergic synapse; part of neocortex) PMID:15629447; IDA (part of glutamatergic synapse; part of hippocampal formation) PMID:15629447; IEP (part of glutamatergic synapse; part of neocortex) PMID:15629447; IEP (part of glutamatergic synapse; part of hippocampal formation) PMID:15629447; 3 more
- Psd (pleckstrin and Sec7 domain containing): is active in, ISO | located in, ISO
- Ptk2b (protein tyrosine kinase 2 beta): is active in, IDA (part of Schaffer collateral - CA1 synapse) PMID:20071509; IMP (part of Schaffer collateral - CA1 synapse) PMID:20071509; ISO | located in, IEA
- Sh3gl1 (SH3 domain containing GRB2 like 1, endophilin A2): is active in, IDA (part of glutamatergic synapse; part of hippocampal formation) PMID:17088211
- Sh3gl3 (SH3 domain containing GRB2 like 3, endophilin A3): is active in, IDA (part of glutamatergic synapse; part of hippocampal formation) PMID:17088211; IMP (part of glutamatergic synapse; part of hippocampal formation) PMID:17088211
- Shank3 (SH3 and multiple ankyrin repeat domains 3): is active in, IDA (part of glutamatergic synapse; part of hippocampal formation) PMID:15894489; IEP (part of glutamatergic synapse; part of hippocampal formation) PMID:15894489
- Sipa1l2 (signal-induced proliferation-associated 1 like 2): is active in, IDA (part of cerebellum) PMID:17961154; IMP (part of cerebellum) PMID:17961154
- Slc30a1 (solute carrier family 30 member 1): located in, IDA PMID:25319628
- Snx1 (sorting nexin 1): is active in, ISO | located in, ISO
- Syngap1 (synaptic Ras GTPase activating protein 1): is active in, IDA (part of glutamatergic synapse; part of hippocampal formation) PMID:21736925
- Tanc1 (tetratricopeptide repeat, ankyrin repeat and coiled-coil containing 1): is active in, IDA (part of glutamatergic synapse; part of hippocampal formation) PMID:21068316; IMP (part of glutamatergic synapse; part of hippocampal formation) PMID:21068316; IBA
- Tanc2 (tetratricopeptide repeat, ankyrin repeat and coiled-coil containing 2): is active in, IDA (part of glutamatergic synapse; part of hippocampal formation) PMID:21068316; IMP (part of glutamatergic synapse; part of hippocampal formation) PMID:21068316
- Tnik (TRAF2 and NCK interacting kinase): is active in, IDA (part of glutamatergic synapse; part of hippocampal formation) PMID:20838393
- Wwc1 (WW and C2 domain containing 1): is active in, IDA (part of hippocampal formation) PMID:18672031; IEP (part of hippocampal formation) PMID:18672031

Genes annotated directly: is active in, ISO (8):
Ctnna2, Ctnnb1, Dicer1, Dlgap2, Fabp5, Grid2ip, Iqsec1, Iqsec2

Identifier: GO:0099092
Parent terms: is a postsynaptic specialization, intracellular component; part of postsynaptic density
